# positive regulation of supramolecular fiber organization

Organism: Gallus gallus
Source: Gene Ontology annotations
Aspect: biological process
Evidence codes: IEA electronic annotation

Any process that activates or increases the frequency, rate or extent of supramolecular fiber organization.

Genes annotated directly (3):
- EVL (Enah/Vasp-like): involved in, IEA
- FCHSD1 (FCH and double SH3 domains 1): involved in, IEA
- FCHSD2 (FCH and double SH3 domains 2): involved in, IEA

Further genes annotated to more specific terms (93):
- A0A8V0ZUU8
- ABL1 (ABL proto-oncogene 1, non-receptor tyrosine kinase)
- ACTN2 (actinin alpha 2)
- AKAP9 (A-kinase anchoring protein 9)
- APOA1 (apolipoprotein AI)
- APP (amyloid beta precursor protein)
- ARF6 (ADP ribosylation factor 6)
- ARHGEF10 (Rho guanine nucleotide exchange factor 10)
- ARHGEF10L (Rho guanine nucleotide exchange factor 10 like)
- BAG4 (BAG cochaperone 4)
- BAIAP2 (BAI1 associated protein 2)
- BAIAP2L1 (BAI1 associated protein 2 like 1)
- BAIAP2L2 (BAI1 associated protein 2 like 2)
- BMP10 (bone morphogenetic protein 10)
- C15orf62 (C15orf62 homolog)
- CARMIL1 (capping protein regulator and myosin 1 linker 1)
- CCDC88A (coiled-coil domain containing 88A)
- CDC42 (cell division cycle 42)
- CDC42EP1 (CDC42 effector protein 1)
- CDC42EP2 (CDC42 effector protein 2)
- CDC42EP3 (CDC42 effector protein 3)
- CDC42EP4 (CDC42 effector protein 4)
- CDK5RAP2 (CDK5 regulatory subunit associated protein 2)
- CLIP1 (CAP-Gly domain containing linker protein 1)
- CRACD (capping protein inhibiting regulator of actin dynamics)
- CTTN (cortactin)
- CYFIP1 (cytoplasmic FMR1 interacting protein 1)
- DRG1 (developmentally regulated GTP binding protein 1)
- EPHA1 (EPH receptor A1)
- FAM179B (family with sequence similarity 179 member B)
- FER (fer (fps/fes related) tyrosine kinase)
- FERMT2 (fermitin family member 2)
- FES (FES proto-oncogene, tyrosine kinase)
- FHOD1 (formin homology 2 domain containing 1)
- FHOD3 (formin homology 2 domain containing 3)
- GIT1 (G protein-coupled receptor kinase interacting ArfGAP 1)
- GPR65 (G protein-coupled receptor 65)
- GSN (gelsolin)
- ITGB1BP1 (integrin subunit beta 1 binding protein 1)
- LIMA1 (LIM domain and actin binding 1)
- LIMK1 (LIM domain kinase 1)
- LMOD1 (leiomodin 1)
- LMOD2 (leiomodin 2)
- LOC100859468 (SLAIN motif-containing protein-like)
- MAPRE1 (microtubule associated protein RP/EB family member 1)
- MYLK (myosin light chain kinase)
- MYOC (myocilin)
- NAV3 (neuron navigator 3)
- NCK1 (NCK adaptor protein 1)
- NCKAP1 (NCK associated protein 1)
- NCKAP1L (NCK associated protein 1 like)
- NF2 (neurofibromin 2)
- NRP1 (neuropilin 1)
- NUMA1 (nuclear mitotic apparatus protein 1)
- PAK1 (p21 (RAC1) activated kinase 1)
- PDXP (pyridoxal phosphatase)
- PFN2 (profilin 2)
- PFN3 (profilin 3)
- PLEK (pleckstrin)
- PPM1E (protein phosphatase, Mg2+/Mn2+ dependent 1E)
- PPM1F (protein phosphatase, Mg2+/Mn2+ dependent 1F)
- PRKCE (protein kinase C epsilon)
- PROX1 (prospero homeobox 1)
- PSEN1 (presenilin 1)
- PTK2B (protein tyrosine kinase 2 beta)
- RAC1 (ras-related C3 botulinum toxin substrate 1 (rho family, small GTP binding protein Rac1))
- RAPGEF3 (Rap guanine nucleotide exchange factor 3)
- RGCC (regulator of cell cycle)
- RHOC (ras homolog family member C)
- RLTPR (RGD motif, leucine rich repeats, tropomodulin domain and proline-rich containing)
- ROCK2 (Rho associated coiled-coil containing protein kinase 2)
- SCIN (scinderin)
- SERPINF2 (serpin family F member 2)
- SH3PXD2B (SH3 and PX domains 2B)
- SLAIN1 (SLAIN motif family member 1)
- SLAIN2 (SLAIN motif family member 2)
- SPAST (spastin)
- STMN2 (stathmin 2)
- SWAP70 (switching B cell complex subunit SWAP70)
- SYNPO (synaptopodin)
- SYNPO2 (synaptopodin 2)
- SYNPO2L (synaptopodin 2 like)
- TENM1 (teneurin transmembrane protein 1)
- TESK1 (testis associated actin remodelling kinase 1)
- TGFB3 (transforming growth factor beta 3)
- TGFBR2 (transforming growth factor beta receptor 2)
- USP8 (ubiquitin specific peptidase 8)
- VASP (vasodilator-stimulated phosphoprotein)
- VIL1 (villin 1)
- WASF2 (WAS protein family member 2)
- WASF3 (WASP family member 3)
- WASF3L (WASP family member 3 like)
- WHAMM (WAS protein homolog associated with actin, golgi membranes and microtubules)

Identifier: GO:1902905
Parent terms: is a positive regulation of cellular component organization; is a regulation of supramolecular fiber organization
Regulates: positively regulates supramolecular fiber organization
Child terms with annotated genes: positive regulation of actin filament depolymerization (7); positive regulation of actin filament polymerization (27); positive regulation of microtubule polymerization (14); positive regulation of microtubule depolymerization (2); positive regulation of actin filament bundle assembly (39); positive regulation of actin nucleation (9); positive regulation of sarcomere organization (4); positive regulation of amyloid fibril formation (3)
